SEC14L5 (Homo sapiens): relations recorded in curated interaction databases

SEC14L5 interacts with FOXA1 (BioGRID) [PMID 27926873]; PSMC6 (IntAct/BioGRID) [PMID 32296183]; TP53 (BioGRID) [PMID 32807901].